Organism: Drosophila melanogaster
Source: FlyEnrichr library GO Biological Process 2018
Set type: genes annotated to a Gene Ontology biological process

Genes (12):
- CG7382 (uncharacterized protein)
- CG42496 (uncharacterized protein)
- bsf (bicoid stability factor)
- COX6B (Cytochrome c oxidase subunit 6B)
- Surf1 (Surfeit 1)
- l(3)87Df (lethal (3) 87Df)
- CG34242 (uncharacterized protein)
- CG11562 (uncharacterized protein)
- CG17996 (uncharacterized protein)
- CG14483 (uncharacterized protein)
- Cox17 (Cytochrome c oxidase copper chaperone COX17)
- CG13018 (uncharacterized protein)

Set: mitochondrial respiratory chain complex IV assembly (GO:0033617)
